KCNH2 (Homo sapiens): relations recorded in MSigDB transcription factor motif sets

KCNH2 has its expression controlled by AR; CRX; CUX1; ESRRA; FOXF2; GTF3A; IL10; JUN; MAX; MAZ; MEIS1; MYC; MYOD1; NF1; NKX2-1; PAX4; REPIN1; SMAD1; SP1; SRF; TCF12; TCF3; TEAD1; TFAP4; TFCP2.
KCNH2 has its expression controlled by TGIF1; ZIC1; ZIC3.